# intermembrane phospholipid transfer

Organism: Rattus norvegicus
Source: Gene Ontology annotations
Aspect: biological process
Evidence codes: IBA biological aspect of ancestor; IEA electronic annotation; ISO sequence orthology

The transport of phospholipids between membranes in which a phospholipid molecule is transported through an aqueous phase from the outer leaflet of a donor membrane to the outer leaflet of an acceptor membrane.

Genes annotated directly (3):
- Triap1 (TP53 regulated inhibitor of apoptosis 1): involved in, IBA
- Rab11fip3 (RAB11 family interacting protein 3): involved in, ISO
- Osbpl6 (oxysterol binding protein-like 6): involved in, ISO

Genes annotated directly: involved in, IEA; ISO (6):
Nme4 Osbpl5 Osbpl8 Prelid3b Stard7 Vat1

Identifier: GO:0120010
Parent terms: is a phospholipid transport; is a intermembrane lipid transfer
